IRF8 (interferon regulatory factor 8)
Homo sapiens, ChEA3 tissue library, cervix

Content: genes co-expressed with the factor in samples of this tissue

Co-expressed genes (300):
SLAMF7, ANKRD22, GIMAP4, SNX10, GBP1, SINHCAFP3, STAP1, TFEC, MAFF, BTNL9, AC073055.2, FGF23, EPSTI1, IDO1, NOD2, Z97634.3, ATP5F1EP2, RPS27P29, AHDC1, KBTBD8, CCR5, CAMK2B, RALYL, AC016708.2, GPR84,
LPAR4, GIMAP5, BST1, AC002075.4, LRRC56, RPL24P2, AC090498.1, CTD-2287O16.1, PLAC8, DOCK2, HAVCR2, TNF, APOBEC3D, TLR8, CLIC2, LILRA3, ACOD1, UGT2B15, AC092155.1, TNFSF13B, IL10RA, KGD4, STX11, PLA2G2C, RP11-48B14.1,
ANGPT4, MUCL1, RNASE6, HLA-DMA, NUB1, LPAR6, TMSB4XP4, RP3-393E18.1, AL353898.1, NEDD4L, NEUROD2, RP11-706O15.8, RPS27AP3, RP11-477G18.1, CLEC9A, CLEC4D, CD300E, CASP5, AL513523.1, AL513523.2, TYW1B, LPXN, COX17, RPL36A-HNRNPH2, C1orf54,
RP11-809N15.3, RPS3AP43, RUNX3, ATAD3C, PSTPIP2, GRM3, ATF7IP2, CD84, XCL2, RASGEF1B, RP11-1046B16.1, RPS18P12, HLA-DPB1, ARHGAP25, CD48, RPL10P3, BMPR1B, LGALS2, RP11-139K1.2, GBP5, BTLA, RP3-455J7.3, GAPT, CD69, ZPR1,
LY86, CD80, VMO1, CTB-63M22.1, PARP11, SS18L2, ZNF350, FCER1G, RPL21P126, FCGR3A, DEFB1, LY96, GBP2, RPS23P7, CASP1, FCGR2B, RP11-366M4.2, LYZ, CH17-8C20.5, VAMP5, GPR183, TVP23A, TLR1, GRIN2B, CD52,
DAPP1, CCL3, CYBB, PIK3AP1, TXN, TLR4, EAF2, TANK, AC016739.2, CTD-2192J16.15, SERPINB9, LILRB1, PNPLA8, GBP4, PDGFA, RGS1, MS4A4A, CD86, PRKCB, IAH1, PSME2, CYP4F8, FGL2, RP11-731J8.1, AC091633.2,
CTSS, RPL24P4, CH17-60O17.11, IGHVII-44-2D, CCL7, MRPS33, RPL34, SELENOK, SLC9A4, DNAJC15, CLEC12A, MILR1, KLHL6, BCL2A1, CCL22, CDC26, PLEK, CLEC4E, AC093142.2, MGST2, MS4A6A, IL2RG, MRPS36P1, C2orf76, RP11-359H3.1,
CXCL10, CPB1, CARD16, RP11-405L18.4, ZNF527, PRSS55, RPS18P13, CHST5, COMMD6, KMO, ATP5F1A, LRRC69, APOBEC3G, EIF1B, CCL8, DNASE1L3, MAP3K13, CHURC1-FNTB, RP1-228H13.1, HLA-DRB1, LILRA1, GCH1, P2RX4, ABRACL, RIT1,
LCP1, CCL4, HAMP, UBE2L6, CCNI2, TYROBP, CCRL2, ZNG1B, PLGRKT, TPMT, ZNF302, CCNB3P1, RPS23P2, FPR3, MRPS18C, CCR7, C1orf162, LCMT2, RASSF2, FBXO33, AC069542.1, RPL26L1, RNF141, TREM1, LILRA2,
LSM3, S100A12, COXFA4, RP11-248J23.5, PTGER4, CMTM7, MYO9A, RP11-466F5.3, RP11-100N21.1, RPS4XP2, TNFAIP8, PECAM1, MTHFS, AC005480.1, RP3-340B19.2, AC006386.1, AC012005.1, CXCL9, GPR12, F5, RPL39L, HLA-DRA, RNASE2, RPS6KA6, GIMAP2,
ATP5PF, AQP9, SGK3, SHLD1, RP4-756H11.5, SPINK1, PLAAT4, FUT2BP, NCF2, CADM1, CTB-47B11.1, IGSF6, IQGAP2, AIF1, RP11-543P15.1, CACYBPP2, ZNF90, KCNJ2, HSP90AA2P, CTD-2061E19.1, CD83, RP11-20O24.1, HLA-DPA1, AGMO, PABPC3,
TLR2, FCN1, CHST7, ANKRD44, RP11-113I24.1, RBX1, IKZF1, CD36, PILRA, ADAM28, FAM74A4, MT1G, RPS12P28, RPL10P1, CLEC7A, RP11-466F5.4, IL1B, RP11-403P14.1, MTRNR2L3, CD58, AF165138.7, XXBAC-BCX360G3.2, XXBAC-BPG554J19.2, PCDHA5, CD4
